Gene set: TJP2
Species: Homo sapiens
Database: Harmonizome dataset NURSA Protein-Protein Interactions
Description: tight junction protein 2. This gene encodes a zonula occluden that is a member of the membrane-associated guanylate kinase homolog family. The encoded protein functions as a component of the tight junction barrier in epithelial and endothelial cells and is necessary for proper assembly of tight junctions. Mutations in this gene have been identified in patients with hypercholanemia, and genomic duplication of a 270 kb region including this gene causes autosomal dominant deafness-51. Alternatively spliced transcripts encoding multiple isoforms have been observed for this gene. [provided by RefSeq, Nov 2011] (NCBI Entrez Gene Database, 9414)
Link: http://www.ncbi.nlm.nih.gov/gene/9414
Set type: interacting protein
Association: protein-protein associations by co-occurrence of proteins in complexes recovered using IP-MS
Measurement: protein complex by immuno-precipitation followed by mass spectrometry

Genes (2):
TJP1, BRCC3
